# DNAJC12

Organism: Homo sapiens
Source: miEAA, NPInter mature

microRNAs (30):
- hsa-miR-555
- hsa-miR-200a-3p
- hsa-miR-34c-3p
- hsa-miR-181d-5p
- hsa-miR-655-3p
- hsa-miR-144-3p
- hsa-miR-181b-5p
- hsa-miR-27b-3p
- hsa-miR-508-3p
- hsa-miR-1183
- hsa-miR-548g-3p
- hsa-miR-23b-3p
- hsa-miR-616-3p
- hsa-miR-486-3p
- hsa-miR-16-2-3p
- hsa-miR-570-3p
- hsa-miR-128-3p
- hsa-miR-130a-3p
- hsa-miR-4289
- hsa-miR-494-3p
- hsa-miR-27a-3p
- hsa-miR-499a-3p
- hsa-miR-493-3p
- hsa-miR-195-3p
- hsa-miR-23a-3p
- hsa-miR-203a-3p
- hsa-miR-34b-3p
- hsa-miR-141-3p
- hsa-miR-1208
- hsa-miR-129-2-3p
